Compound: Xanthohumol
Species: Homo sapiens
Database: DSigDB
Evidence: ChEMBL activity

Targets (2):
- MAPK3 (mitogen-activated protein kinase 3)
- MAPK1 (mitogen-activated protein kinase 1)
